GO0005539 glycosaminoglycan binding
Mus musculus, miEAA, miRWalk GO mature

microRNAs (17):
- mmu-miR-324-3p
- mmu-miR-9-5p
- mmu-miR-301b-3p
- mmu-miR-340-5p
- mmu-miR-362-5p
- mmu-miR-26a-5p
- mmu-let-7b-5p
- mmu-miR-19b-3p
- mmu-miR-541-5p
- mmu-miR-425-5p
- mmu-miR-223-3p
- mmu-miR-106b-5p
- mmu-miR-136-5p
- mmu-miR-93-5p
- mmu-miR-181a-5p
- mmu-miR-17-5p
- mmu-miR-20a-5p
